Transcription factor: BBX (BBX high mobility group box domain containing)
Species: Homo sapiens
Database: ChEA3, Enrichr query co-occurrence library
Content: the 300 genes that most often appear with the factor in gene lists submitted for enrichment analysis

Co-occurring genes (297):
NCOA3, LPP, CTDSP2, PXDN, TRAF3, TCF7L2, PDPK1, BHLHE40, EGR1, HOOK2, ZBTB20, ERBIN, ATRX, CHD9, NFIB, NFAT5, CHD6, ARID5B, UTRN, DDR2, ZNF148, NFIA, MBNL1, PHIP, DST,
MBNL2, BAZ2B, HOOK1, TXNIP, POLR1G, AHNAK, NIPBL, ABCA1, FLNB, ALCAM, FNDC3B, PIK3R1, WNK1, BPTF, KLF6, ADD3, MYCBP2, JUN, AKAP13, ZFHX3, NRIP1, NR3C1, FOXP1, LCOR, TRPS1,
IL6ST, PRRC2C, JMJD1C, BMPR2, TEAD1, ANKRD12, PRNP, TET2, KMT2C, HIF1A, EFNA2, PPP1R12A, HOOK3, TAOK1, LRIG1, CDK6, ZFP36L1, ROCK2, APP, FRYL, MACF1, AURKB, DPYSL2, IGF1R, ARHGAP5,
KLHL24, EPRS1, VIM, AFF4, GNPDA1, PRKCSH, TCF12, PCMTD1, KIF5B, TNRC6B, ATXN1, VCAN, FNDC3A, XRN1, NCOA2, SERPINB8, AFF1, FOS, BCL6, SMARCA2, HELZ, DDIT4, SCAF11, CDKN1A, TBL1XR1,
CEP350, CFLAR, PIK3C2A, SLC38A2, RORA, HHAT, ATP2B1, RICTOR, PBX1, PALLD, PSD3, CITED2, MAN2A1, SLC38A1, RO60, ZEB2, PDLIM5, CHD7, TSC22D1, OXR1, PJA2, MEF2C, CELSR1, HIPK3, ZFP36L2,
PLPPR3, ITM2C, CALD1, SLC4A7, STAG2, WSB1, RSF1, ARRDC3, MED13L, LNPEP, ASAP1, CREBRF, RBMS1, CCND2, DUSP6, STAT1, HIPK2, MAP1B, HIVEP2, ZNF292, FAT1, JARID2, LRRFIP1, MED13, TNPO1,
EEA1, DICER1, PHF3, TNS3, ARHGEF12, NDRG1, PIGU, TACC1, ARID4B, THBS1, ATM, CD44, BAZ1A, ASH1L, SOX4, ROCK1, ABLIM1, CELF2, DNPEP, OSBPL8, KTN1, PHC3, CHD2, IQGAP1, JAK1,
ZMIZ1, DUSP12, PKN2, ITPR1, VPS13C, ZBTB38, KMT2E, PHACTR2, LAMC1, SPTBN1, REV3L, NF1, FN1, AKT3, RREB1, NUCKS1, BCLAF1, CRIM1, BTG2, ID2, ARID1B, FYN, CREB1, CEP170, CERS6,
INSL6, B2M, MAP3K1, MGAM, BIRC6, SYNE2, ENAH, NCOA7, ETS1, MRTFA, ASPH, ANXA2, CCDC88A, CPEB4, TRIO, RB1CC1, MKLN1, ARID2, GSK3B, STAT3, SKIL, BTG1, NUFIP2, SOS1, NFKBIA,
NEK7, PPP3CA, MYH9, MAP4K4, FOXO1, NAV2, CLIC4, FOXO3, CCND1, CAMK2D, MXI1, ZMAT3, PKN1, NRP1, DAAM1, HSP90AA1, PTP4A3, AKAP9, ZSWIM6, FEM1C, ITPR2, MYO10, APC, KLF7, CBLB,
ERC1, ATP2B4, ITGB1, MARCKS, SPAG9, ZMYND8, RTN4, ZEB1, CUX1, IRS2, SMAD3, PTK2, CBX5, PFKFB3, MSI2, KAT6B, KIF1B, GOLGA4, LPAR1, ANK3, CREB3L2, EIF4G3, BRWD1, NEDD4L, KMT2A,
GOLIM4, TMEM123, RERE, CD2AP, VEGFA, CD47, HSPA8, ROBO1, ATP11B, TOP2B, CHD1, TNS1, PARP14, USP25, ANXA1, NCOR2, HNRNPU, RUNX1, ANKRD17, RDX, NKTR, ARHGAP21
